Set: NCI-H1793
Species: Homo sapiens
Database: Harmonizome dataset COSMIC Cell Line Gene Mutation Profiles
Description: disease: adenocarcinoma; non-small cell lung cancer (Cell Line Ontology, CLO_0008020)
Set type: cell line
Association: gene-cell line associations by mutation of gene in cell line
Measurement: gene mutation by data aggregation

Genes (1448):
FAM133A RPGR COL24A1 BTBD7 SERPINA11 CCDC80 PTPRK ERBB2 ZWINT SNTG1 EPHB3 S100B PCDH1 PLEKHG2 TMEM94 ZNF224 KLHDC8A POTEG RASGRP4 CHD7 RPL10L ELF2 SLC5A3 ME1 COPA
SYNPO2 GOLGA4 OR10K2 GPR20 PSG9 XCR1 NLRP3 CACNA1E ADAMTS17 TRIM35 ZNF491 OR5H1 CNDP1 RP1L1 TRPM4 IGSF10 TRIP12 COL20A1 STARD3 TPH2 VN1R1 MPPED1 OVCH1 POFUT2 FREM3
LMAN2L EEFSEC PDE5A CCDC144A NTRK2 EPS8 MBL2 HRH4 POM121L12 LRP12 HSPA1L CDK5R1 ASXL3 TPO ELOA3DP ZFYVE26 HHIPL2 PLEKHG1 RNF215 LAMA4 PCDHB7 NLRP5 BEND4 OR10AG1 INPP5B
IL7R ANO1 VCPIP1 CADM2 ZNF208 DNAH2 MYH1 IL1RAPL1 ABCA10 TFAP2D MED13L CLN3 ADGRE2 LCE1C ATF6 OR8J1 CUL1 CALB1 PCDHA3 TBC1D19 MYO18A NSMCE3 LCA5 PPFIA2 NFYC
DEFB136 MYO15A EPHX4 HOXD12 TEKT4 SOCS5 RSRC1 P3H3 LDHB VWA5B2 DNAJC13 ZNF532 PTCHD1 TMEM168 MED21 ZNFX1 NPC1 MFSD11 ZNF99 CFAP65 EXO1 RHOBTB3 ITPR2 LRFN5 PTPN5
MAP2K3 VPS45 TERT PTPN13 JAK1 SORCS3 KRT33B ADAMTS19 WBP1L DCHS1 ING1 LRP6 TUBA3C DQX1 KRTAP5-8 ZNF614 RAD51AP2 CACNG5 SERPINB3 FOXH1 OR52D1 GLIPR1L2 DIS3L2 EIF4G2 PASD1
ITIH5 S1PR1 FCRLA CD40 SLC16A1 TTC17 RNFT2 CDK19 OTUB1 TST ARHGAP9 PTER OR5D18 RGS14 POU4F1 SDF2 OR52N4 ZNF217 OR4D6 GEMIN4 KRT36 TTC27 UBQLNL CSMD2 NAA15
WDR87 PLCB4 OR8B8 XKR6 SNAP91 KCNQ2 ZNF253 MYH4 TCOF1 TOP1MT NR5A2 ZNF536 OR52M1 ZP2 PLA1A IL21R RELT LRRC14 EIF2AK4 SIDT2 SSTR3 RIMBP3 CHGA FAT3 SLC39A12
KDM4B GTF2IRD2B SALL3 RAPSN GPATCH8 KIF2A ZIM3 TRO TIAM2 PCDHB2 HIRA OR4M1 DMRT3 PIGO FNDC1 KAT6A ADAM2 SKIC3 CIRSR CD163 CTNNA2 UNC13C PTPRZ1 ZNF724 MTREX
PRDM4 CLEC4F EPB41L4A PRPF40A CEACAM21 ZNF451 RNF152 MMP3 FAM131B DIS3 FBN2 ACIN1 TRERF1 NUFIP1 MAP3K13 DPP6 TTC5 ADCY8 GREB1L ZNF541 USP15 PLS1 COLGALT2 IFNA4 RIMS4
PDIA3 SLC22A10 CNOT6 MAGEC1 KRABD3 KIRREL3 PRRC2C ABCA4 ANKMY1 FSIP1 OR4N5 SLC35H1 PTPRT GSE1 FBXO7 SYT6 STAG1 CSMD1 PGR UNC80 ARPP21 SH3TC2 LRRC40 HFM1 MT1H
KLHL6 PCDHB8 KRT33A FARP1 CYP4F8 PI4KB ETFDH AP1M1 PARP14 REPS1 CPED1 ADD1 GARS1 BOC ADGRG4 BNC2 ERBB4 HCN4 PBOV1 H3C1 LSAMP FNBP4 PGBD2 ALPK1 RETREG2
AFF1 CHD6 WASHC2C PSG8 ASB15 PAM SLC38A4 CPA5 WDR59 H2AC7 CARD11 ZNF695 ADAMTSL2 SIGLEC5 PSG4 ALK KL PTGER4 OPRM1 MYEF2 KCNG1 NDUFB9 NETO1 SLC71A1 SLC7A10
GGH CASP8AP2 OR1A1 DHX57 CSH1 PCDHGB2 OR51F2 MUC12 AIG1 UBXN6 PSD3 LRRIQ1 DKK1 PREX2 CTR9 PCDH10 PNMA8B DHRS2 KIR2DL4 VEGFD KIF1A CTAGE1 CWH43 HNF4A LRP4
IKZF3 PDCD2L EP300 RP1 LRRC47 MYOM2 TRIML2 PTPRM REN MAPT SERPINA6 ZNF322 EPN1 CYLC1 CACNA1G TEPSIN SCN7A FGL1 SERPINB12 COL10A1 SNX19 HAUS5 ACAN CLNK HIP1
KIAA0513 OR5J2 OR4D11 ATP10A SH3GL1 CFL2 RAB33A SYCP1 CREB5 MAP2 OR4N2 CCDC107 FTMT DUSP7 CD163L1 NACAD GBP1 SARS1 SMARCA4 PAF1 NBN NTRK3 ZNF679 CEP290 SERPINE2
EIF4G1 APBB1IP ZNF84 OR10A3 AHNAK2 MYSM1 CRCP TRIM16 ZFYVE1 TMEM132B CUL3 GPR45 PEAR1 RAB17 KRT72 SH3GL3 TRANK1 OR10G6 KLHL1 CA6 ZNF223 TMEM169 COQ3 PCDHGA8 KCNMB1
ALPG DCAF12L2 OR56A4 MTX2 OR2L3 MOCS1 PBRM1 PARPBP COL16A1 PBXIP1 PCDHB6 CCDC88C LIN28A VPS13A TG LRRC30 VIPR1 SMARCC1 SERPINB7 PCDHB11 IL13RA2 ADCY3 ASPM DNAH10 NXPH1
FERD3L MYT1 USP34 AHDC1 DSN1 GOLGA8J SERPINA5 GOLGA8CP KIAA0825 MEF2D LRP5L ITGB1 OR7E24 PCDH15 BIRC6 KRTAP9-8 FLG ZNF354A CDHR2 POTEF WFIKKN2 PLSCR4 LNX1 MC5R FAM135A
FSIP2 DDC IQCC COL4A1 CAMK4 CACNB4 CYBRD1 SORBS3 MAN1A1 HNRNPCL1 RTL3 PCDH20 STAMBP ZNF841 MNDA CARF CD47 SBNO1 PTPRR MCM7 ZFHX4 PRL ZNF668 PPID GRM6
ATP8B4 TMPRSS7 BRMS1 PRAMEF1 FMN2 RECQL4 CLVS2 TRIM51 WWP2 ZNF808 GRHL3 MMP2 ALG5 OR2A2 KIF27 FRG2C CLMP ENPP3 POTEC ANP32CP PSD2 NRXN1 EGFR TJP1 DCAF5
RFT1 NECTIN3 SLITRK6 ATG4B CDH9 OR11H12 APC PI4KA HIF3A CDC27 CRACD TP53 PDGFRB EML6 ARHGAP22 DRC1 CFAP36 OR6F1 CBLN1 PSMD8 SLCO1C1 PARP8 PCDHGA3 CYP11B1 SAMD9
SPICE1 PHF21B EPHA7 RANBP3L TAF1C CSPG4 DNMT3A TECPR2 SLC35A4 STON1-GTF2A1L ARFGEF2 NR1H2 PAPLN SACS PSMA3 ZNF543 ZNF430 OR51S1 ZNF112 RPL32P3 BCAN ELAPOR2 VANGL2 CIT CR1
OR5I1 CHN2 CAMKV ADGRB3 PCDHGA1 HOXD10 MINPP1 FAM135B AIRE HBG1 ALYREF BOD1L1 AARS1 TBXT HSPA8 NLRP11 HDAC9 ELOA2 RYR2 THAP9 PIWIL4 DNAH14 RIC8B NCOA3 GPRIN3
TMC3 ZNF585B ADNP ZNF189 RBM15 AGTPBP1 MCM5 SGIP1 RLN3 RARB KCNS1 LRIT1 PXDN DYNC1I2 CST4 GATA3 GLIS3 CDKL1 UBE2Z PRKG1 PRDM12 BTBD3 MSLNL NSUN2 OLAH
VANGL1 DNHD1 MVP GLUD1 PLXNA4 ANKRD18A GLRA3 ESM1 ZFP36 KIF2B DCLK2 CROCC RXFP3 GAD2 PTH1R DSP CEP170 SH3KBP1 ESYT3 DHRS7C ZNF474 RXFP1 OR51B6 ITK ZNF28
ACTA1 ABCA12 TSHZ3 DCDC1 ANKRD17 MAP7 BRINP2 RHAG CFAP52 EPB41L1 NPVF KIR3DL2 DYSF CDK8 TIAM1 ADAMTS5 AOC3 MMP7 HLA-DQB2 KDM4E VPS33A POSTN OR2G6 PCMTD2 OR10J1
BTG1 OR8H2 RPE65 IGHV1OR15-9 SETD1B TGM2 TRIM45 MEGF6 GPS2 P2RY10 RSPH6A MORC3 TMBIM4 RUNDC3A MYO9B COQ9 HIVEP2 ACTN1 HES3 ZBTB25 ABCC2 ZNF705G GCKR GRM5 DOCK11
DYNC2I1 XKR4 LRRC7 ROBO2 PRR23C IFNGR1 SEPTIN11 SMPD3 SPECC1L TMPO ARSG FIG4 PCDHGB3 CYP4X1 RETSAT PHTF2 ZNF583 DCC HOXC6 SPANXN2 PCYT1B SI BARX2 VIT DCT
ABCC5 ENPP6 GGTLC2 COL7A1 ZNF652 GOLGB1 H1-5 CHMP2B USP21 POTED SH3BGRL3 OR52A5 DCUN1D5 OR2F1 NSMAF PDGFRA ZNF701 ZZEF1 HCCS CT47B1 FAM110B ATG16L1 MMACHC NDUFS2 KIF4B
KDM6A AKR7L NALF2 SLC30A2 SMCP AHCTF1 CNGA1 NEB ABCC8 PPIL2 MUC3B OR2V1 WDR27 OSBPL6 PCBP3 UGT2A1 ZSCAN5A DCLRE1A TNNT1 KIAA1671 NPR1 DYNC2H1 GRM3 DENND4A OR4C6
TSC1 FAM124A EPC2 MAP3K8 ZNF716 STON1 FLG2 APEX1 ACADSB NR3C1 UBE3C ABRAXAS2 ZNF784 FKBP7 STT3B MICALL2 ANKRD27 LEO1 SLIT1 NAV3 NAB1 BCL3 FRRS1 OR1I1 PLEKHN1
SLC7A6OS GABRG2 HIVEP1 OR2M7 OR10H2 FXYD5 HR NOTCH2 GLP2R KRT75 PLA2R1 CDK5RAP2 ARMC2 CTCFL SEMA3D MYH6 OTOG OR2T3 EPHB1 RELN L3MBTL4 CACNA1H ZBTB21 GRINA KIAA0408
ZFYVE28 CLK2 FAM163A NTM PDHA2 STAM C1QL1 MGAT4C GLB1L H3C10 SAR1A LILRB1 VGLL3 SCN3A CCDC141 OR8K1 USH2A NDC80 BICD2 PTPRB OR2L1P OGDHL MTMR9 TRPC1 HOXB13
SSX3 CACNA1S TUBGCP6 MOS GRIA1 DMD FAM47B OR52J3 FCER1A PCLO CNST CLCA1 PKHD1L1 CD96 DSG2 DYNLT2 RPL3L CD177 NCOR1 MAPK4 PHKA1 IL37 DDR2 ZNF134 DNM3
FRZB COLEC12 MS4A14 DNAI4 IMPG2 LGALS3 SMC3 OR4A47 GRIP2 SNX13 TDRD3 SETBP1 IQGAP3 BNC1 MESD ITGA5 GBE1 KLC1 SGCZ TRIM58 MUC16 TSHR NME8 EIF4H RYR1
PDE4DIP IDH3A DCAF11 OR52K1 WDR25 SLITRK2 SLITRK3 PDE3A GCNA CELA3B KCNB2 ZRANB3 STON2 ATG14 MAGI3 NALCN PNP ZNF7 SUGP1 SMARCAD1 AGR2 MRPL23 RHOH ABCC1 AKAP12
FNIP1 TMEM40 DNAH9 FKTN ADGRB1 DLG5 CATSPERT OR14K1 YES1 ZNF329 FASTKD1 EDEM3 YWHAE USP28 PSMC2 IL2RA TPP2 NBPF10 MICA PLIN5 EMCN NCOA5 SDK2 F5 B4GALNT2
VWC2 RTL1 ATE1 ITPRID1 NUP153 CNGA2 FBN1 DENND5B MTCL2 CCDC73 OR4A16 ZNF831 HDDC2 AP5Z1 SEMA6A FASN AFDN CEP128 CUL2 FAT4 SLC4A10 CLTRN NLRP13 TMTC1 MYO18B
TTN PLSCR2 AGL ZNF304 OR10X1 DR1 MRPL43 SIRPD TMPRSS5 NRDC PCDHB12 TH MAPK8IP3 FAM47A SCN3B VWA5A GRIN2B COL4A4 KLK15 GIMAP8 BRPF1 CCAR1 PXDNL NLRP10 DOCK2
ST8SIA1 PARD3B EML5 PNLIPRP1 CEMIP2 SPTBN4 PDE10A ASH1L SURF6 ZC3H13 RNF17 MPEG1 NUF2 CLK4 NEUROD1 FRG1 LAMA2 PAN2 SF1 NAA16 ECE2 SLITRK4 MROH2A ELF1 OR7C2
CFAP46 GOLGA3 PCDHGA11 HOXA7 PCDH18 ZNF496 ADGRA2 LRRC55 TM9SF2 MELK LIM2 NYNRIN PDXDC1 ARID4B PLXNB3 SYNE1 DENND2A WDFY4 EBF3 RPL21P44 PCDHB10 ZDHHC11 PCDHB13 OR4D5 SLC26A7
CRHR2 BACH1 ZNF432 WDHD1 MYH13 CFAP100 ALOX5AP UBE2L6 LRRTM3 SLC6A15 APBA3 WDR13 ADGRB2 ZMAT3 RYR3 DHX38 FUT3 ZNF587 CRYBG1 GABRA5 GPR3 ITGAM PCDHGA4 STK10 TANC2
LPAR4 SLC12A8 LRRTM4 NOX5 GRIK2 HSD17B14 ABCA13 PRPF8 LGMN DDHD1 TMF1 PAN3 SLC37A1 SYNE3 GPRC6A DGKH LCTL ADGRL3 INTS8 PIMREG TOP3A SLC27A5 RIN1 KIR2DL1 KLK9
WNK1 MUCL3 ITFG1 LAMB1 CENPE ZNF487 TMEM255B CAVIN1 OR52N5 GOLM1 RAB11FIP1 ZNF229 ETV7 CAPN9 LRRC4C SMAP1 WDPCP FSTL4 ADGRF1 ADGRV1 HAVCR2 NAALAD2 NPAS3 PIGG OR2T10
OR8S1 ADAM12 TREM2 TBC1D29P CYP2R1 GNL1 COL22A1 PCDH7 SPATA18 FGF12 EMILIN1 OR51G1 CFHR5 GRIA2 VAV1 RANBP1 ITIH3 A1CF HTR1B ESRRB CTC1 NLRP14 CAPNS2 FASTKD2 ZIM2
DDX60 PCDHGB4 ACTRT1 THNSL1 IPO9 TDRD1 PELP1 SLC12A7 GRID1 DSC2 AKAP13 CTDP1 ATP9A AFG2A EXOC2 NLRP4 SMO FSHB NBEAL1 RPS6KA6 APOB RFX7 TLR4 INTU LZTS2
LANCL1 OR11H4 KNDC1 KIR3DL3 DGKB QSER1 SPEG COL12A1 BSN CCNB3 VCAN EP400 CHRM5 GRIN3A ANO2 MEX3B ABCG5 CHPF2 FRMD8 E2F1 ACSL6 CACNA1B RIC8A NID2 TNRC6B
PLTP KCNMA1 DPP10 FBLN2 CERS3 ABCA2 RALGAPA2 MUC17 NEK11 OR52E2 PDGFC MORC1 SEPTIN9 HOXA4 UNC5C AGTRAP ULK2 CDH6 ZNF142 PIEZO2 GNAI1 ZNF215 KAT2B CNTNAP2 SATB1
LY75 TKTL2 PHACTR1 CTNNA1 GCNT1 ZP4 MYH8 KLKB1 OR1S1 MAN2A2 LIPT2 TPTE TAPT1 MATN1 NRCAM PDCL3 CPNE8 PABPC3 CSMD3 TRIM69 OXA1L PDIA5 NT5C1B CUBN BNIPL
CNTNAP3B OR5AR1 TRPV3 ACSM2A SP140 DNAH6 OR11L1 COL27A1 MMP10 PDLIM3 ZNF83 ZNF43 PLEKHB1 AFAP1L1 MTA1 KANK1 CDK13 MMP25 EPHA8 SYBU ZNF615 DIAPH3 KCNH7 LILRA4 TBC1D14
LRIT2 MIA3 NRXN2 LRFN3 CHST1 OR2T1 ENPEP INHBE LIG1 ZNF561 CEP192 IRX6 GRM8 COL3A1 KRT28 FAM47E GATA4 TAF6L ABCG2 WEE2 FOLH1 XIRP2 TNNI3K PRKG2 CTDSP1
PRSS1 ACVR1 EPHB6 CTNNA3 OTUD7B HAND2 PHIP UBP1 SIGLEC12 ACSM2B AGTR1 LPGAT1 PCDHA2 UPF2 PMFBP1 CXCR2 ADGB ANK1 DLG2 FAM227A URB2 PPP6R1 VWA2 XRN1 FSTL5
GPER1 EPHA6 VNN1 SLC6A17 DEFB119 NHS RANBP17 BEGAIN ARHGEF15 RXFP2 SUPV3L1 BABAM1 SPESP1 POT1 PIBF1 EMC3 PEX6 GJA5 SENP6 CMTM5 ERICH6B SF3B3 TNNT2 LPA GPR101
USH1C TMPRSS15 CNNM2 ARID1A SNRPN IPO4 ARFGEF3 RIMS2 RICTOR MUC3A PARVG OR13C2 BOLA3 KMT2C UNC45B TRRAP ADAMTSL3 NPC1L1 HTR7 OTOGL ZNF813 FAP ZNF71 GALNT18 TMEM151A
EPHA4 HSPG2 OR2AT4 INHBA PITPNM1 KCNH5 CAPG SLC25A53 SPPL2A IL33R PEG3 ARMC7 MAP4K3 CHRNB3 WFS1 CDH10 DPYD HSD17B13 MARCHF4 LPIN1 HEXIM2 LAMA1 PCDHA1 OR2C3 ZSWIM4
AASS MEOX1 MYF6 LINS1 TMPRSS3 PKHD1 PODXL2 STAC LILRB3 SLC6A11 ANKUB1 PADI3 NUDT17 PDZRN4 MYOCD ALG10 ZPLD1 LRRC18 CD2 SV2B LUZP2 NMNAT2 IQCF3 PCDHGA6 AP3D1
H4C6 ARAP2 AFF4 STRIP2 SLC6A7 ATP2B4 ZBTB18 PROKR2 YLPM1 MUS81 DPY19L2 HIPK4 PROZ PRKDC TBX18 GDI1 TRPM6 ZNF416 CCDC175 TACC2 MKI67 FGFR4 TTLL4
